Organism: Mus musculus
Source: TransmiR v3, ChIP-seq

Level 1: binding at a predicted promoter (19):
mmu-mir-101c, mmu-mir-1191a, mmu-mir-12188, mmu-mir-12202, mmu-mir-138-2, mmu-mir-1893, mmu-mir-3073a, mmu-mir-3083b, mmu-mir-6236, mmu-mir-6347, mmu-mir-6360, mmu-mir-6391, mmu-mir-6961, mmu-mir-7065, mmu-mir-7077, mmu-mir-7078, mmu-mir-7081, mmu-mir-760, mmu-mir-8115

Level 2: binding at a promoter supported by high-throughput data (12):
mmu-mir-140, mmu-mir-186, mmu-mir-22, mmu-mir-324, mmu-mir-5619, mmu-mir-6933, mmu-mir-6977, mmu-mir-6984, mmu-mir-7059, mmu-mir-7060, mmu-mir-7082, mmu-mir-7669

Transcription factor: Brip1 (BRCA1 interacting protein C-terminal helicase 1)
